Organism: Homo sapiens
Source: Harmonizome dataset Pathway Commons Protein-Protein Interactions
Set type: interacting protein
Association: protein-protein associations from low-throughput or high-throughput protein-protein interaction data
Measurement: association by data aggregation

Genes (2):
BAP1, CUL1

Gene list: PRDM10
PR domain containing 10. The protein encoded by this gene is a transcription factor that contains C2H2-type zinc-fingers. It also contains a positive regulatory domain, which has been found in several other zinc-finger transcription factors including those involved in B cell differentiation and tumor suppression. Studies of the mouse counterpart suggest that this protein may be involved in the development of the central nerve system (CNS), as well as in the pathogenesis of neuronal storage disease. Multiple alternatively spliced transcript variants encoding distinct isoforms have been observed. [provided by RefSeq, Jul 2008] (NCBI Entrez Gene Database, 56980)
Link: http://www.ncbi.nlm.nih.gov/gene/56980
